# GMP binding (GO:0019002)

Organism: Homo sapiens
Source: miEAA, GO Annotations indirect mature

microRNAs (3):
hsa-miR-335-5p hsa-miR-421 hsa-miR-448
